purine nucleotide binding
Danio rerio, Gene Ontology annotations

Binding to a purine nucleotide, a compound consisting of a purine nucleoside esterified with (ortho)phosphate.

Identifier: GO:0017076
Parent terms: is a nucleotide binding
Child terms with annotated genes: guanyl nucleotide binding (304); adenyl nucleotide binding (1306); purine deoxyribonucleotide binding (1); purine ribonucleotide binding (1563)
Aspect: molecular function
Further genes annotated only to more specific terms: 1602
Evidence codes: IDA direct assay

Genes annotated directly (1):
- p2rx4a (purinergic receptor P2X, ligand-gated ion channel, 4a): enables, IDA PMID:25597706
